abnormal cementum morphology
Mus musculus, Mouse Genome Informatics, Mammalian Phenotype annotations of single-gene genotypes

any strucutral anomaly in the bonelike rigid connective tissue covering the root of a tooth

Identifier: MP:0003933
Synonyms: abnormal dental cementum
Parent terms: is a abnormal tooth hard tissue morphology; is a abnormal periodontium morphology
Child terms with annotated genes: abnormal acellular cementum morphology (3); abnormal cellular cementum morphology (2); abnormal cementum development (3)

Genes whose perturbation gives this phenotype (4):
- Alpl (alkaline phosphatase, liver/bone/kidney): Alpl<tm1Jlm>/Alpl<tm1Jlm> PMID:22991301
- Ank (progressive ankylosis): Ank<ank>/Ank<ank> PMID:16869722; Ank<tm1.1Kng>/Ank<tm1.1Kng> PMID:16869722
- Dspp (dentin sialophosphoprotein): Dspp<tm1Kul>/Dspp<tm1Kul> PMID:22934831
- Notum (notum palmitoleoyl-protein carboxylesterase): Notum<Gt(OST172035)Lex>/Notum<Gt(OST172035)Lex> PMID:26926082

Further genes annotated to more specific terms (2):
- Dmp1 (dentin matrix protein 1)
- Ibsp (integrin binding sialoprotein)
